Phenotype: resistance to chemicals: increased (mercaptoethanol)
Species: Saccharomyces cerevisiae S288C
Database: Saccharomyces Genome Database phenotype annotations
Parent terms: is a resistance to chemicals: increased

Genes whose perturbation gives this phenotype (1):
- UTH1 (SUN family protein UTH1): null, classical genetics PMID:20070376
